# DMRT1 (doublesex and mab-3 related transcription factor 1)

Organism: Homo sapiens
Source: ChEA3 tissue library, brain
Content: genes co-expressed with the factor in samples of this tissue

Co-expressed genes (300):
RP11-57B24.2, UBTFL2, C2orf78, RP11-599B13.9, CTD-2134P3.2, RP11-554D14.1, JCHAINP1, C20orf141, DEFB112, RPS16P5, MRPS18CP6, CTD-2267D19.7, SPATA31E3P, OR10X1, PAGE4, STAT4, OR56A5, CD19, MIOXP1, GPX5, ABHD17AP9, TAAR3P, PRR13P2, RP11-397G17.1, IRF5P1,
RP11-353N4.5, NRADDP, TRIM17, DEPDC4, RPL23AP23, GSC2, TRGVB, RP11-536C10.12, RP11-61F5.1, RP13-492C18.2, DDI1, AKAIN1, YRDCP3, OR4A7P, OR8H2, RP11-536C10.20, LCE6A, CPN1, MED28P3, RP11-551G24.3, BTN1A1, PRKAG3, AC009237.10, HMGB1P21, TEX44,
ATP5PBP1, FTLP17, AC092580.1, ESRP2, KRT8P9, REXO1L3P, RP11-15J10.1, GAGE2E, ABCB4, AC013439.4, NDUFB4P3, ZNF114, OR1L1, PSG8, TRAPPC2, CLK4, RP11-454L9.2, SPMIP2, ACTG1P4, MINDY3, TAS2R64P, TAS2R20, CYCSP10, CHRNA7, VRK1,
GCSAML, RP11-562I5.1, FYB2, ACOT2, NFIL3, ARID2, CDC14A, DUX4L17, AC008069.2, IGFL2, RP11-1223D19.1, OR4N1P, CH17-13I23.2, CLCNKB, NXPE4, INSL6, RP11-674E16.1, PPP1R2P2, HINFP, PPIE, TMEM270, BCL11A, RP3-435K13.1, TUBAP4, COLEC11,
TMEM237, RP3-428A13.1, P2RX4, RP11-365D23.2, STAM, ZNF512, AP000647.3, EXOSC6, CD69, TRAV1-2, NBPF8, RAB2B, RP11-953B20.2, TEAD3, C3orf22, RP11-33B1.1, AMD1P4, ZNF814, RP11-355O1.7, RP13-198D9.4, TBC1D28, UBE2V1P1, CTD-2554C21.2, JPH1, TTC21B,
C3orf49, PABPC1P11, RP11-680E19.2, ADAMTS6, GUCY2F, XDH, RP11-490K7.4, ACE, GRPEL2, LATS1, BNIP3P36, AC108938.5, SEC14L3, INTS6, RGPD5, ADH1A, PABPC1P1, RP11-402K9.1, DDX3P1, ACKR2, ZNF300P1, RP11-131O15.2, RP13-130D24.1, CCL28, TBX19,
SELENOI, RP11-147I3.1, RP11-645C24.4, FAM3B, TRA2A, LYL1, ZRSR2P1, RP11-422P24.9, PLIN5, RP11-102M11.1, DNM1P51, PDE6A, GFI1B, RP11-579D7.8, NDUFAF5, MTRF1, HELLS, BCL2L2-PABPN1, NOTO, LINC02898, GAPDHP62, WNT9B, RPL23AP94, RP11-708H21.1, CEP162,
SOX4, GTF2IRD1P1, RC3H1, CATSPERB, RP11-548H18.2, RNF125, SKIC8, SAR1B, RPSAP38, DUTP6, TM4SF20, F2RL3, CHRM5, TAF1L, EIF4EP1, SIX1, NIBAN3, ARRDC3, RP11-157L3.11, ZNF284, GRM8, FBXO16, FBXO48, ZNF471, SULT1C5P,
RPL23AP66, LRRC18, ACTR3C, RP11-192H23.4, ZNF624, RPL3L, RP3-391O22.3, HSD17B2, DAPK2, CPAP, RP11-333E13.4, TECRL, SMC1B, RP11-111A24.2, RBMX, NDE1P2, ACSM2B, ENTPD5, FCRL1, CALHM1, MTF2, C4BPB, SPINK1, LRRC74B, ACSM2A,
RP11-686D22.3, FAM76A, TNIP3, HERPUD2, KCNK6, ADRB3, IL12RB1, RBM14-RBM4, RPL35AP23, CA5A, CFAP68, NXNL2, CYP4F11, TLK1, RP11-139K1.2, RP4-639J15.2, TOB1, MOCOS, ADAM3A, TCF23, PCMTD1, CASP10, ACOXL, HNRNPH1, RP11-524O24.2,
OLA1P2, SUGT1P2, PLXDC1, LURAP1L, ETNK1, ACOT1, RP11-307A17.2, CD3G, SLC37A2, RASGEF1B, TRIM72, CPN2, KLRK1, HAAO, CHORDC1, TNFRSF9, ZNF519, AKR1B15, GPR171, ALPK1, NBPF6, AQP6, XKR5, PRF1, MDS2,
EIF4EP3, OLA1P3, RP11-383G6.4, TMC2, LGSN, BRIP1, C1orf56, HCAR1, CNOT9, CORIN, ASB4, NFKBIZ, EYS, LYSMD1, SULT1A2, CFAP107, EFHC1, RPS7P7, CIROZ, DNAJB7, CKS2, RFESD, GDI2P2, NCMAP, TBX5
